Picornaviridae Infections
Rattus norvegicus, Rat Genome Database disease ontology annotations

Virus diseases caused by the PICORNAVIRIDAE.

Identifier: DOID:9003470
Synonyms: Picornaviridae Infection; Picornavirus Infection; Picornavirus Infections
Parent terms: is a RNA Virus Infections
Child terms with annotated genes: Cardiovirus Infections (9); Enterovirus Infections (57)
Evidence codes: ISO sequence orthology

Genes annotated directly (7):
- Ccl11 (C-C motif chemokine ligand 11): ISO PMID:20644177
- Cd1d1 (CD1d1 molecule): ISO PMID:16809320 | treatment, ISO PMID:19949077
- Il13 (interleukin 13): ISO PMID:19748999
- Il25 (interleukin 25): ISO PMID:25273095
- Muc5ac (mucin 5AC, oligomeric mucus/gel-forming): ISO PMID:19748999 | severity, ISO PMID:20525715
- Tnf (tumor necrosis factor): ISO PMID:19748999
- Tslp (thymic stromal lymphopoietin): ISO PMID:26100084; ISO PMID:28701507

Further genes annotated to more specific terms (61):
- Alox5 (arachidonate 5-lipoxygenase)
- Ace2 (angiotensin converting enzyme 2)
- Slc22a4 (solute carrier family 22 member 4)
- Il10 (interleukin 10)
- Cast (calpastatin)
- Xrcc1 (X-ray repair cross complementing 1)
- Cx3cl1 (C-X3-C motif chemokine ligand 1)
- Slc22a3 (solute carrier family 22 member 3)
- Ifnar1<em2>
- Tlr9 (toll-like receptor 9)
- Prdx5 (peroxiredoxin 5)
- Tnfrsf1a (TNF receptor superfamily member 1A)
- Cog1 (component of oligomeric golgi complex 1)
- Tlr4 (toll-like receptor 4)
- Actb (actin, beta)
- Cxcl10 (C-X-C motif chemokine ligand 10)
- Il1a (interleukin 1 alpha)
- St3gal4 (ST3 beta-galactoside alpha-2,3-sialyltransferase 4)
- Ctla4 (cytotoxic T-lymphocyte-associated protein 4)
- Pvr (PVR cell adhesion molecule)
- Tlr7 (toll-like receptor 7)
- Defb5 (defensin beta 5)
- Cd274 (CD274 molecule)
- Cdhr3 (cadherin-related family member 3)
- Il33 (interleukin 33)
- Ifnar1 (interferon alpha and beta receptor subunit 1)
- Cxcl1 (C-X-C motif chemokine ligand 1)
- Eif2ak2 (eukaryotic translation initiation factor 2-alpha kinase 2)
- St3gal1 (ST3 beta-galactoside alpha-2,3-sialyltransferase 1)
- Slc22a5 (solute carrier family 22 member 5)
- Il1rn (interleukin 1 receptor antagonist)
- Tlr8 (toll-like receptor 8)
- Ifnar1<em1>
- Pde12 (phosphodiesterase 12)
- Ace (angiotensin I converting enzyme)
- Tnfsf9 (TNF superfamily member 9)
- Siva1 (SIVA1, apoptosis-inducing factor)
- Cxcr2 (C-X-C motif chemokine receptor 2)
- Mgat5 (alpha-1,6-mannosylglycoprotein 6-beta-N-acetylglucosaminyltransferase)
- Btk (Bruton tyrosine kinase)
- Defb4 (defensin beta 4)
- Il1b (interleukin 1 beta)
- Gpx1 (glutathione peroxidase 1)
- Cxcl3 (C-X-C motif chemokine ligand 3)
- Mx1 (MX dynamin like GTPase 1)
- Il4 (interleukin 4)
- Cyp1a1 (cytochrome P450, family 1, subfamily a, polypeptide 1)
- Pdcd1lg2 (programmed cell death 1 ligand 2)
- Ifna2 (interferon alpha 2)
- Rnasel (ribonuclease L)
- Cxcl6 (C-X-C motif chemokine ligand 6)
- Il6 (interleukin 6)
- Alox5ap (arachidonate 5-lipoxygenase activating protein)
- Mir146a (microRNA 146a)
- Cog5 (component of oligomeric golgi complex 5)
- Tlr2 (toll-like receptor 2)
- Cyp2c6 (cytochrome P450, family 2, subfamily C, polypeptide 6)
- Dnm1l (dynamin 1-like)
- Tnfsf8 (TNF superfamily member 8)
- Pdcd1 (programmed cell death 1)
- Ren (renin)
